type 1 vasoactive intestinal polypeptide receptor binding
Macaca mulatta, Gene Ontology annotations

Binding to a type 1 vasoactive intestinal polypeptide receptor.

Identifier: GO:0031891
Synonyms: type 2 PACAP receptor binding
Parent terms: is a vasoactive intestinal polypeptide receptor binding
Aspect: molecular function
Evidence codes: IEA electronic annotation; ISS sequence or structural similarity

Genes annotated directly (2):
- A0A5F7ZV16: enables, IEA
- VIP (vasoactive intestinal peptide): enables, IEA; ISS
